GO term: positive regulation of collagen catabolic process
Species: Mus musculus
Database: Gene Ontology annotations
Description: Any process that activates or increases the frequency, rate or extent of collagen catabolism. Collagen catabolism is the proteolytic chemical reactions and pathways resulting in the breakdown of collagen in the extracellular matrix.
Identifier: GO:0120158
Synonyms: positive regulation of collagen breakdown; positive regulation of collagen catabolism; positive regulation of collagen degradation; up regulation of collagen catabolic process; up-regulation of collagen catabolic process; upregulation of collagen catabolic process
Parent terms: is a positive regulation of catabolic process; is a regulation of collagen catabolic process; is a positive regulation of collagen metabolic process
Regulates: positively regulates collagen catabolic process
Aspect: biological process
Evidence codes: IMP mutant phenotype; ISO sequence orthology

Genes annotated directly (2):
- Idua (iduronidase, alpha-L): acts upstream of or within, IMP PMID:19834056
- Vsir (V-set immunoregulatory receptor): involved in, ISO
